Organism: Candida albicans SC5314
Source: Gene Ontology annotations
Aspect: biological process
Evidence codes: IMP mutant phenotype

Genes annotated directly (1):
- CPP1 (tyrosine/serine/threonine protein phosphatase): acts upstream of or within, IMP PMID:30787119

GO term: negative regulation of pheromone response MAPK cascade
Any process that stops, prevents or reduces the frequency, rate or extent of a pheromone response MAPK cascade.
Identifier: GO:0180040
Parent terms: is a negative regulation of MAPK cascade; is a regulation of pheromone response MAPK cascade
Regulates: negatively regulates pheromone response MAPK cascade
